Organism: Homo sapiens
Source: Gene Ontology annotations
Aspect: biological process
Evidence codes: IEA electronic annotation; ISS sequence or structural similarity

Genes annotated directly (1):
- OLFM2 (olfactomedin 2): involved in, ISS; IEA

Further genes annotated to more specific terms (5):
- MIR145 (microRNA 145)
- MIR182 (microRNA 182)
- MIR214 (microRNA 214)
- MIR221 (microRNA 221)
- PDGFB (platelet derived growth factor subunit B)

GO term: regulation of vascular associated smooth muscle cell dedifferentiation
Any process that modulates the frequency, rate or extent of vascular smooth muscle cell dedifferentiation.
Identifier: GO:1905174
Synonyms: regulation of vascular smooth muscle cell dedifferentiation
Parent terms: is a regulation of developmental process; is a regulation of cellular process
Regulates: regulates vascular associated smooth muscle cell dedifferentiation
Child terms with annotated genes: negative regulation of vascular associated smooth muscle cell dedifferentiation (2); positive regulation of vascular associated smooth muscle cell dedifferentiation (3)
